Transcription factor: Onecut2 (one cut domain, family member 2) (part 1 of 2)
Species: Mus musculus
Database: UniBind robust binding sites
Method: ChIP-seq peaks with a well-placed motif match, within 1000 bases of a transcription start site; from most of the collection's experiments

Genes with a site, most supported first (3667):
Tcea1, Gm16041, Atp6v1h, ENSMUSG00000093015, Gm18299, Sgk3, Cops5, Cspp1, ENSMUSG00000097628, Slco5a1, Gm38249, Gm28095, Gm28755, Gm28344, Gm15825, Gm36949, Ogfrl1, B3gat2, Gm24064, ENSMUSG00000089395, Gm28624, Zfp451, Bend6, Dst, ENSMUSG00000101223,
Gm38027, Gm25096, Gm8022, Gm37335, Tmem131, ENSMUSG00000095944, Tsga10, Gm5099, ENSMUSG00000085391, Gm16152, ENSMUSG00000103531, Chst10, Gm23722, 1700066B17Rik, Gm28634, Bivm, 4930521E06Rik, Gm19206, Gm28055, Gm29453, Gm28177, Stat1, Gm24251, Pgap1, Hsfy2,
Satb2, ENSMUSG00000101129, 1700066M21Rik, Casp8, Gm25502, ENSMUSG00000089093, Wdr12, Gm37205, Platr12, Cmklr2, Gm11606, Mir6899, Klf7, ENSMUSG00000090042, Crygb, Map2, ENSMUSG00000073656, Rpe, Gm37570, Kansl1l, Gm38218, Gm28112, Ikzf2, Vwc2l, Gm37217,
Gm8885, ENSMUSG00000094655, ENSMUSG00000099877, Pnkd, Cnot9, Usp37, Gm50472, Gmppa, Gm29069, Epha4, Gm28386, Gm29536, Gm37886, ENSMUSG00000101784, Gm37517, ENSMUSG00000064414, Gpr55, Spata3, Ngef, Neu2, Gm25395, Gm38365, Spp2, Gm29538, Ackr3,
ENSMUSG00000101705, Or9s13, Mir149, Agxt, Mir6345, D2hgdh, Gal3st2b, Gin1, Pam, Gm23434, Gm24122, Gm22034, Relch, Pign, Gm18801, ENSMUSG00000097612, Serpinb3d, Gm38212, Gm29454, ENSMUSG00000101224, Cfap221, Steap3, Gm28706, Nckap5, Mgat5,
Map3k19, Mcm6, Dars1, Gm23056, Gm36951, AA986860, Gm25549, Rassf5, ENSMUSG00000076287, Pm20d1, Lemd1, Blacat1, Rbbp5, 6030442K20Rik, Gm22609, Nav1, Phlda3, Inava, Camsap2, Ddx59, 9230116N13Rik, Zfp281, Platr23, Nr5a2, Gm22727,
ENSMUSG00000102277, Gm37101, Lhx9, Zbtb41, Gm37777, Cdc73, Glrx2, Rgs13, Brinp3, Gm29514, Ptgs2, Ptgs2os, Gm29072, Gm15479, ENSMUSG00000080950, Lamc2, Stx6, Gm37622, Lhx4, Pappa2, 4930523C07Rik, Rabgap1l, Rc3h1, Cenpl, Dars2,
ENSMUSG00000102817, Mettl13, Vamp4, Myoc, Mroh9, Gm37644, Mettl18, Firrm, Gm16587, Gm32569, 1700029M03Rik, Sft2d2, Gpr161, ENSMUSG00000089291, ENSMUSG00000102548, Rxrg, Uhmk1, 4930500M09Rik, B4galt3, Alyref2, ENSMUSG00000091993, ENSMUSG00000094668, ENSMUSG00000104351, Crp, Apcs,
Fcer1a, Mptx2, Ifi206, Or6k8, Spta1, Grem2, Gm36992, Cep170, ENSMUSG00000084749, Gm37706, Gm37463, Tfb2m, Cnst, Kif28, Psen2, Gm31728, Gm38293, Gm17967, Gm37406, ENSMUSG00000054135, Enah, Gm37177, BC085271, Aida, Brox,
Dusp10, 1700056E22Rik, Mtarc1, Eprs1, ENSMUSG00000097261, Gm2061, Gm37849, 9330162B11Rik, Kcnk2, Vash2, Gm31373, ENSMUSG00000103964, Nek2, Gm38037, Sertad4, A130010J15Rik, Gm38118, ENSMUSG00000104182, Plekhg1, Rgs17, Ipcef1, Cnksr3, Lrp11, ENSMUSG00000081497, Mir5104,
Gm48614, Gm30906, Gm48727, ENSMUSG00000053980, Gm9797, Gm7525, Plagl1, Phactr2, Aig1, Gm47710, Abracl, Arfgef3, Gm32926, Gm33104, Map3k5, ENSMUSG00000111447, ENSMUSG00000111227, Hbs1l, Gm48386, Sgk1, ENSMUSG00000097705, Snora33, Gm23130, ENSMUSG00000080486, Taar1,
Taar8a, Moxd1, Gm25016, ENSMUSG00000089048, L3mbtl3, ENSMUSG00000111950, Gm48084, Gm17917, Gm54624, Mtcl3, ENSMUSG00000056316, Gm4780, Gm48093, Gm47693, Gm47845, Rsph4a, Gm48018, Gm47445, Tspyl4, Gm26564, ENSMUSG00000111055, Gm16364, Rev3l, Traf3ip2os1, Slc16a10,
Cdk19, ENSMUSG00000089186, Cd164, Ccdc162, Cep57l1, Sesn1, Armc2, 1700016J18Rik, Nr2e1, Grik2, Gm48123, Gm26257, Gm47623, ENSMUSG00000088322, Gm47738, Fabp7, Lims1, Anapc16, Ascc1, Mir6408, Tbata, Gm47595, Tysnd1, Macroh2a2, Gm47919,
Hkdc1, Ccar1, Gm16128, Gm38063, Mypn, Gm47615, Ctnna3, Lrrtm3, 4930407I19Rik, Gm47900, 1110002J07Rik, Gm26576, Gm31763, Nrbf2, Egr2, Arid5b, Cabcoco1, Gm33130, Ank3, Gm20609, Gm15397, Gnaz, Gm5779, ENSMUSG00000084622, Gm2628,
Prmt2, Slx9, Sumo3, Krtap10-24, Dnmt3l, ENSMUSG00000112623, Tektl1, Tpgs1, Wdr18, ENSMUSG00000095615, Gpx4, Pwwp3a, ENSMUSG00000089228, Sf3a2, Plekhj1, Lmnb2, Gng7, Hmg20b, Tektip1, Fzr1, Nfic, S1pr4, Gm4924, Txnrd1, Chst11,
Washc4, 1500009L16Rik, Cry1, ENSMUSG00000112613, Rtcb, Gm16235, Arl1, Gm4925, Slc17a8, Actr6, Gm47589, Gm47083, ENSMUSG00000098664, ENSMUSG00000098526, ENSMUSG00000099307, Rmst, Gm47993, Mir1931, Hal, Amdhd1, Ccdc38, Snrpf, 4933408J17Rik, Ntn4, Nr2c1,
Tmcc3, Mir7211, 2310039L15Rik, ENSMUSG00000096486, Gm48427, Gm33782, Epyc, Poc1b, Gm34574, ENSMUSG00000111923, Gm20110, Gm35722, Nts, Ccdc59, Mettl25, ENSMUSG00000088415, Gm29685, Pawr, Gm36935, 9230102K24Rik, Gm48851, Bbs10, ENSMUSG00000112246, Gm47880, Atxn7l3b,
ENSMUSG00000097185, Gm47538, ENSMUSG00000112796, Gm47958, Gm47026, ENSMUSG00000112846, Gns, D930020B18Rik, Mir6412, Gm47582, Gm47837, ENSMUSG00000089619, Avil, Marchf9, Tspan31, A730063M14Rik, Os9, Gm23819, Nxph4, Spryd4, Timeless, Cnpy2, Slc39a5, Ikzf4, Mmp19,
Or6c202, Or6o1-ps1, ENSMUSG00000107400, Or6c211, Gm43977, Gm11948, Morc2a, Tug1, Gal3st1, Ascc2, Gm11963, Nudcd3, A730071L15Rik, Ppia, ENSMUSG00000083693, Tns3, 1700042O10Rik, Gm25058, Sec61g, Pno1, Dnaaf10, ENSMUSG00000082797, Meis1, ENSMUSG00000055010, ENSMUSG00000065889,
Gm12713, 2810471M01Rik, Mir216b, Mir216c, Efemp1, ENSMUSG00000086725, Ccdc88a, Gm12094, Bod1, Hba-a1, Hbq1b, Hba-a2, Hbq1a, ENSMUSG00000069913, ENSMUSG00000085240, Insyn2b, Gm22022, Mat2b, ENSMUSG00000055456, Atp10b, Gm12147, ENSMUSG00000084307, Gm12160, Cyfip2, Sgcd,
Gm16170, ENSMUSG00000084153, Or2y1d, Or2y1c, Flt4, Mapk9, Grm6, Gm12660, Zfp354b, Zfp354a, Sec24a, Gm39822, ENSMUSG00000108218, Vdac1, Aff4, Irf1, Csf2, Rapgef6, Nmur2, Faxdc2, Gemin5, Gm12250, Zfp672, ENSMUSG00000087347, Lypd8l,
Zfp39, ENSMUSG00000086063, Btnl10, Trim17, ENSMUSG00000108457, Flii, Mief2, Mir5100, Tmem11, Zswim7, Ttc19, Gm12278, Cenpv, ENSMUSG00000077457, ENSMUSG00000085762, Pirt, 2310065F04Rik, Stx8, Cfap52, Rnf222, Snord118, Gucy2e, Gm23194, ENSMUSG00000086591, Sox15,
Polr2a, Phf23, Pfn1, C1qbp, Gm22927, Or3a1, Mnt, Rpa1, Smyd4, Tlcd2, ENSMUSG00000085088, Sez6, Fam222b, Nek8, Tlcd1, Gm3948, Vtn, Lyrm9, Ksr1, Gm44787, Gm25867, Gm24887, 5530401A14Rik, Gm38577, ENSMUSG00000081828,
ENSMUSG00000082726, Slfn10, Gm48434, Acaca, Lhx1os, Brip1, Brip1os, Trim37, Gm11491, Or4d2b, Dynll2, Mrps23, ENSMUSG00000086919, Ankfn1, Mmd, Tom1l1, Ca10, Rsad1, Gm11540, Kat7, Gm11520, ENSMUSG00000084856, Gm11539, Hoxb9, Hoxb4,
Mir10a, Osbpl7, Gm11574, Pcgf2, Cwc25, B230217C12Rik, Cacnb1, Gm11629, Fbxl20, Stard3, 1700003D09Rik, Gsdma, Thra, Wipf2, Krt222, Krt27, Krtap2-22, Krtap4-9, ENSMUSG00000086688, Eif1, Gast, Hap1, Stat5b, Atp6v0a1, Plekhh3,
Gm11615, Rdm1, ENSMUSG00000065767, Mpp3, Mpp2, Lsm12, Gm25337, Gm11627, Higd1b, 2410004I01Rik, Plekhm1, Kansl1, Gm11660, ENSMUSG00000086222, Dcaf7, Ddx42, Cep95, Kpna2, Gm11715, ENSMUSG00000081103, ENSMUSG00000088279, Axin2, E030025P04Rik, Gna13, Prkar1a,
ENSMUSG00000087393, Abca6, BC006965, Sox9, ENSMUSG00000078251, Cog1, Cpsf4l, 1700025D23Rik, Otop3, Grb2, Gm23699, ENSMUSG00000104857, Gm26413, St6galnac2, Snhg20, Gm11733, C1qtnf1, Rbfox3, Cbx8, Ccdc40, Tbc1d16, Nptx1, Bahcc1, ENSMUSG00000085501, Npb,
Aspscr1, Gm48511, ENSMUSG00000112105, Dtnb, Ubxn2a, Klhl29, Gm18387, ENSMUSG00000111889, Sdc1, ENSMUSG00000096940, Wdr35, Gm23979, Smc6, Gen1, Rad51ap2, Gm4803, Platr19, Gm40271, Gm48309, Lpin1, Gm48643, Iah1, Gm47701, Id2, Gm17746,
4930480M12Rik, ENSMUSG00000094002, Gm47860, Gm47872, Gm48080, Myt1l, ENSMUSG00000088872, Gm29541, Hbp1, Atxn7l1, F730043M19Rik, Polr1f, Twist1, Gm24429, Tspan13, Lrrc72, Dock4, Zfp277, Gm47374, Gm47369, ENSMUSG00000093214, Gm15901, ENSMUSG00000112358, Nova1, ENSMUSG00000112651,
Foxg1, 1810007C17Rik, Dtd2, Npas3, Insm2, Gm25917, Gm19990, Gm47454, Gm19047, Gm47490, Gm47515, Dnaaf2, Vcpkmt, Gm6316, Gm48847, 4930404H11Rik, Gm7985, Gm7986, Lrrc9, Six1, Syt16, Gm39473, Akap5, ENSMUSG00000073000, Gm47053,
Fntb, Churc1, Rab15, Plekhh1, Actn1, Gm47766, Gm30025, Gm47879, ENSMUSG00000084705, Rbm25, Gm29361, Zfp410, Gm47484, Vrtn, Syndig1l, Fcf1, Arel1, Tmed10, Gm47819, Flvcr2, Ttll5, Erg28, Ift43, ENSMUSG00000098423, Gm8504,
Tmem63c, Adck1, Gm37980, ENSMUSG00000084566, Gm40893, Kcnk10, Eml5, Foxn3, Unc79, Ppp4r4, ENSMUSG00000088789, Mir3069, Gm17032, Wdr25, Dlk1, ENSMUSG00000097451, ENSMUSG00000089517, DQ267101, Gm23508, Mir543, Mir666, Mir667, Mir544, Mirg, ENSMUSG00000099224,
Gm48632, Gm48248, Mark3, 2810029C07Rik, B020018J22Rik, Mir6939, Gm18340, ENSMUSG00000076731, ENSMUSG00000105737, ENSMUSG00000096074, Zfp386, ENSMUSG00000113575, Sp8, Tmem196, Gdi2, Gm46401, ENSMUSG00000077971, Gm28465, Pfkp, Gm48253, Gm48649, Larp4b, Gm28155, Gm8784, Gm47826,
Gm47486, Ryr2, Gm48682, Lyst, Gli3, Gm31711, ENSMUSG00000081191, Zkscan3, ENSMUSG00000082396, H2ac22, ENSMUSG00000106281, Gm11290, ENSMUSG00000104608, 4930557F10Rik, 4930586N03Rik, C230035I16Rik, ENSMUSG00000113440, H4c8, Gm11335, H1f1, H3c1, Carmil1, Ripor2, Nrsn1, Gm11359,
Sox4, Gm11376, 1700018A04Rik, Serpinb6b, Gm47065, Tubb2b, Gm48629, ENSMUSG00000114746, ENSMUSG00000114851, ENSMUSG00000114708, Gm47711, Gm47994, ENSMUSG00000114491, Gm8352, Gm48344, Rps17-ps1, ENSMUSG00000114247, Gm48570, Tmem170b, Gm10790, Tbc1d7, Gm26064, Ranbp9, Mcur1, Gm33195,
A330076C08Rik, Gm47460, Cap2, ENSMUSG00000114752, Gm22960, A930002C04Rik, Nol8, Gm25394, Spin1, Syk, Gm2762, Simc1, Faf2, Rnf44, Gprin1, Pfn3, Pdlim7, B4galt7, Pcbd2, Slc25a48, Smad5, ENSMUSG00000098328, ENSMUSG00000098614, ENSMUSG00000098732, Trpc7,
Gm48441, Gm34672, Spata31d1e, Dapk1, Zfp1008, ENSMUSG00000095020, Platr25, Gm47602, Gm47588, Gm30709, Zfp759, Gm48733, Zfp457, Zfp87, Gm26965, Gm48894, ENSMUSG00000044081, Zfp273, Gm37122, ENSMUSG00000113299, Gm48819, Gm3772, Gm47706, 1700100L14Rik, ENSMUSG00000113909,
Gm38191, Gm47838, D730050B12Rik, Cast, Gm15740, Nr2f1os, Gm28526, Rps23, ENSMUSG00000084452, Thbs4, Mtx3, Homer1, Gm9776, ENSMUSG00000084423, Tbca, Pde8b, Gm22661, F2rl2, ENSMUSG00000097932, Gm5086, Foxd1, Gm807, ENSMUSG00000097828, Cdk7, Slc30a5,
Gm6114, Pik3r1, Mast4, ENSMUSG00000087860, ENSMUSG00000096642, ENSMUSG00000042590, Kif2a, Gm48684, Depdc1b, ENSMUSG00000090358, Pde4d, Gm15288, Il6st, Slc38a9, Cdc20b, ENSMUSG00000074650, Esm1, Gzmk, Gm47426, Hspb3, Mocs2, Gm47776, Hcn1, Fgf10, Abhd6,
Gm20241, Gm18071, Mnd1-ps, Rpl21-ps4, Gm24578, Fezf2, Cadps, Synpr, Sntn, Cdhr18, Atxn7, Thoc7, Lrrc3b, B230110C06Rik, Gm48163, Rarb, Gm48162, ENSMUSG00000084722, Thrb, Rpl15, Gm7371, Kcnk5, Kcnma1, 4930519K11Rik, Gm17105,
Rps24, Gm47907, 4930572O13Rik, Anxa11, Gm2178, Dennd6a, Ccdc66, ENSMUSG00000114482, Erc2, Gm48005, Gm18681, Ankrd28, ENSMUSG00000115813, Slc18a3, Rbp3, Gm24998, Gm25204, ENSMUSG00000114334, Txndc16, Gpr137c, ENSMUSG00000086124, Gm15516, Cnih1, Gm48933, ENSMUSG00000115410,
Gm49307, Gm48950, Gm8417, ENSMUSG00000108380, Or6s1, Ndrg2, Zfp219, Rpgrip1, Sall2, Or10g1, Trav10, Traj17, Traj16, Rem2, Pabpn1, Il25, Zfhx2, Jph4, Cpne6, Emc9, Gm48934, ENSMUSG00000089840, Gjb6, Eef1akmt1, 1700039M10Rik,
Lats2, Gm17109, Cab39l, Setdb2, Cdadc1, Gm19716, Gm47694, Amer2, ENSMUSG00000101797, Spata13, Vmn1r-ps136, Trim13, Gm47505, Defb30, Mir124a-1hg, Ephx2, Bnip3l, Nefl, Gm47212, ENSMUSG00000114316, Rhobtb2, Bmp1, Gm49289, Lpar6, Zc3h13,
Siah3, Cog3, Tsc22d1, Serp2, Gm48968, Gm10132, Dnajc15, Gm48998, ENSMUSG00000115455, Gm24774, Pcdh17, Gm23926, Diaph3, Gm49197, Pcdh20, 4930474H20Rik, ENSMUSG00000115505, ENSMUSG00000054391, Gm24345, ENSMUSG00000092668, Pou4f1, ENSMUSG00000115432, 4930449E01Rik, Gm6145, Gm37495,
Sox21os1, ENSMUSG00000115639, Oxgr1, Gm48997, ENSMUSG00000097903, Dock9, Gm5089, ENSMUSG00000075465, Gm49297, Btf3-ps4, Gm28932, ENSMUSG00000082738, Gm25652, Prkaa1, ENSMUSG00000098565, Gm49095, Lifr, Nup155, Slc1a3, Nadk2, Gm49068, Tars1, Golph3, 1810049J17Rik, Cdh6,
Gm49685, Gm49182, ENSMUSG00000115631, Cdh12, ENSMUSG00000115261, ENSMUSG00000115355, Otulin, Gm49234, Ctnnd2, ENSMUSG00000115012, Gm49296, Erich5, Gm48932, ENSMUSG00000088786, ENSMUSG00000105494, Cthrc1, Rims2, Zfpm2, Gm49438, Angpt1, ENSMUSG00000097805, Rspo2, Eny2, Nudcd1, Gm23848,
Eif3h, Gm41322, Ext1, Mtbp, Gm49210, Gm19510, Gm21798, Efr3a, Gm20405, Gm27153, Gm17035, Gm18155, ENSMUSG00000095149, Gm15945, Plec, Grina, Exosc4, Cpsf1, Myh9, Eif3d, Mpst, Mfng, Card10, Gcat, ENSMUSG00000106626,
Dmc1, Nptxr, Syngr1, Sgsm3, Slc25a17, Xpnpep3, St13, Rangap1, Gm49502, Cyp2d26, ENSMUSG00000116041, Rtl6, Phf21b, Ttc38, Trmu, Gm49548, Gm49464, Gm49466, Plxnb2, Tymp, Arsa, Gm18476, ENSMUSG00000067870, Gm15383, Cntn1,
Pdzrn4, Gm18685, Gm49420, Prickle1, Tmem117, Ano6, Adcy6, Gm49449, ENSMUSG00000087991, Gm18890, Csrnp2, Nr4a1, Gm4544, Cbx5, Hnrnpa1, Vasn, Nmral1, Mgrn1, Anks3, Dnaaf8, ENSMUSG00000008658, Gm24579, Gm30567, Grin2a, Emp2,
Clec16a, Rmi2, ENSMUSG00000116274, Snx29, Gm15868, Ypel1, Gm6440, Smpd4, Rtn4r, Septin5, Iglv3, ENSMUSG00000097945, Map6d1, ENSMUSG00000116913, Gm20615, Eif2b5, Dvl3, Gm16618, Ece2, Chrd, Thpo, Vps8, Ehhadh, Gm49607, Mir6362,
Dgkg, St6gal1, Sst, Bcl6, Gm37419, Il1rap, Uts2b, Lsg1, ENSMUSG00000116570, Gm49755, ENSMUSG00000087605, Bdh1, Pcyt1a, ENSMUSG00000116957, Tnk2, Fyttd1, Rubcn, Kalrn, Mylk, Gm49702, Slc49a4, Gm10092, Casr, Gm49600, Stxbp5l,
Maats1os, Poglut1, ENSMUSG00000081651, Upk1b, Drd3, Gm49770, Dppa2, Trat1, Gm18694, Bbx, ENSMUSG00000094301, ENSMUSG00000116706, Alcam, Zpld1, Nxpe3, ENSMUSG00000102101, Cdc50c, ENSMUSG00000095926, St3gal6, ENSMUSG00000109020, Gm49609, Chmp2b, Gm29823, ENSMUSG00000076284, Gm49659,
Gm49658, Gm26307, Gm49671, Gm49674, Gm49678, Lipi, ENSMUSG00000116643, Mir99ahg, Gm21816, Gm38071, ENSMUSG00000102344, Gm11146, Mir125b-2, ENSMUSG00000102854, Gm49591, E330011O21Rik, D16Ertd472e, Tmprss15, Ncam2, ENSMUSG00000084671, ENSMUSG00000116888, ENSMUSG00000084746, Mrpl39, ENSMUSG00000088249, Gm10791,
ENSMUSG00000098604, Gm49570, Gm32865, ENSMUSG00000055972, Gm33255, Krtap13-1, Krtap13-24, Hunk, Gm49611, Mrps6, Slc5a3, Gm49711, Rcan1, 1810053B23Rik, ENSMUSG00000114993, Gm15971, ENSMUSG00000098733, ENSMUSG00000117039, Bace2, Mx1, B230307C23Rik, Scaf8, Gm21926, Gm49798, Gm49797,
Snx9, Synj2, Gm49632, Pde10a, ENSMUSG00000099384, Prkn, Tdgf1-ps2, Plg, Airn, ENSMUSG00000089525, ENSMUSG00000092913, Mas1, Pnldc1, Gm26130, Acat2, 1600012H06Rik, ENSMUSG00000116655, Gm5091, Prdm9, ENSMUSG00000116940, Gm5165, Lnpep, Zfp53, Zfp948, Prss30,
Gm50071, Gm50062, Ube2i, Prss34, Tekt4, Mir6966, Antkmt, Pigq, Gm23123, Gm3946, Hba-ps4, Gm10505, Snrpc, Gm49802, Tcp11, Gm50238, Scube3, Gm49838, Mapk14, Brpf3, Gm49864, Pxt1, Stk38, ENSMUSG00000117007, Gm50054,
Cpne5, Pim1, Gm26885, Cmtr1, ENSMUSG00000103207, Gm50245, ENSMUSG00000117760, ENSMUSG00000118284, ENSMUSG00000117786, Tff1, Gm50218, Gm50102, Cbs, Cyp4f15, Zfp811, Gm26693, ENSMUSG00000117373, Gm50050, Cyp4f14, Cyp4f13, Zfp763, Actl9, Pfdn6, Wdr46, Hsd17b8,
Btnl6, Msh5, Mpig6b, Ly6g6c, Prrc2a, Gm17705, ENSMUSG00000093516, Tcf19, Muc21, Mucl3, Mdc1, Ppp1r18, ENSMUSG00000087443, ENSMUSG00000098716, Gm20508, Gm20530, Gm20451, Polr1has, Polr1h, Ubd, Or14q1-ps1, Or1o11, 9130008F23Rik, Cenpq, Mmut,
Opn5, Adgrf5, Rcan2, Aars2, Gtpbp2, Abcc10, Apobec2, Rftn1, Satb1, Pp2d1, Slc5a7, Sema6b, Mydgf, Plin3, Rpl36, Nrtn, Clpp, Cd70, Mir6420, Dreh, 4930583I09Rik, Gm49932, Dlgap1, Tgif1, Gm9320,
Myl12a, Gm49909, Lpin2, Gm49916, Gm4707, Spdya, Spdyaos, Gm49883, Qpct, Gm23125, Dhx57, Morn2, Sos1, ENSMUSG00000117375, Cdkl4, Tmem178, ENSMUSG00000097897, Zfp36l2, Rpl31-ps16, Gm27178, Six3, Gm28528, ENSMUSG00000117422, Gm54542, Rhoq,
Gm24648, Mcfd2, Gm28676, Msh2, Fbxo11, Gm26612, ENSMUSG00000117398, 4933400B14Rik, Nrxn1, Gm9665, Gm1976, Cul2, Mtpap, ENSMUSG00000063087, ENSMUSG00000117519, Gm7523, Usp14, Gm18713, Ankrd29, Cabyr, Gm53018, Zfp521, E430002N23Rik, Aqp4, Gm50084,
Dsg1c, Trappc8, Asxl3, Nol4, Gm22495, ENSMUSG00000114088, Mir6360, Gm23207, Galnt1, Rprd1a, Fhod3, ENSMUSG00000054745, Celf4, Epb41l4aos, Gm23639, Etf1, Mzb1, Sting1, ENSMUSG00000091842, Ube2d2a, ENSMUSG00000080529, Hars1, Hars2, ENSMUSG00000065145, Gm38225,
Pcdha4b, Pcdha4, Gm37753, Pcdha6, Pcdha11, ENSMUSG00000103483, Pcdhb13, Pcdhb14, Pcdhb19, Taf7, Pcdhga4, Pcdhgc4, Ndfip1, Spry4, Arhgap26, Kctd16, ENSMUSG00000117674, Dpysl3, Spink1, Scgb3a2, Cdo1, Lvrn, Sema6a, Gm6883, ENSMUSG00000118097,
Cep120, Gm33732, AC163347.1, Gm37828, ENSMUSG00000088617, Gramd2b, Phax, Aldh7a1, Ctxn3, ENSMUSG00000086607, Mir6355, Slc26a2, Bvht, Gm37774, Spink13, Gm50171, Piezo2, Gm50109, St8sia3os, ENSMUSG00000118375, Nars1, Gm6978, Oacyl, Gm50175, Gm50143,
Gm50153, Gm50156, Gm36092, ENSMUSG00000088187, Mc4r, Psmg2, Cep76, ENSMUSG00000117891, Mir6356, 4930546C10Rik, Tcf4, Rab27b, Dcc, Mro, Cfap53, 1700034B16Rik, Zbtb7c, ENSMUSG00000118004, Pias2, Haus1, Pstpip2, ENSMUSG00000087838, ENSMUSG00000095883, ENSMUSG00000117842, 4930445N18Rik,
Zfp516, Gm50415, Gm50417, Gm37216, Gm38576, ENSMUSG00000118283, Gm23940, Grk2, Ccs, Ccdc87, Klc2, ENSMUSG00000117710, Gm50189, Ctsw, Malat1, Pola2, Tm7sf2, Gm28374, Slc22a12, Macrod1, Zfta, Slc22a8, Bscl2, Snora57, 1810009A15Rik,
Mir5136, Gm49416, Ganab, Incenp, ENSMUSG00000118100, Gm50324, Myrf, Dagla, Prpf19, Ms4a6d, Mrpl16, Or5an9, Or5an11, Fam111a, Or5b94, Or5b124, Gm50348, Psat1, Prune2, Gm50182, ENSMUSG00000096249, Gm50445, Tjp2, Pabir1, Gm8825,
Gm20616, Smarca2, 4931403E22Rik, Gm50114, ENSMUSG00000089952, ENSMUSG00000118165, Rln1, Pdcd1lg2, Ermp1, Cstf2t, Prkg1, Lipf, Lipm, Fas, Htr7, ENSMUSG00000117990, Cpeb3, Lgi1, ENSMUSG00000089545, ENSMUSG00000088220, Pi4k2a, Gm6937, Golga7b, ENSMUSG00000117728, Gm16541,
Loxl4, Cnnm1, Gm47936, Gm47938, Got1, Dnmbp, Cpn1, Chuk, Cwf19l1, Hif1an, Gm20395, Mir6405, 1700039E22Rik, Sema4g, Fbxw4, Npm3, Gm15491, Gm50196, Slc68a1, Wbp1l, As3mt, Sh3pxd2a, ENSMUSG00000089004, Gm25644, ENSMUSG00000088855,
4833407H14Rik, Gucy2g, Zdhhc6, Vti1a, Vwa2, Ablim1, B230217O12Rik, ENSMUSG00000087002, Pnliprp1, 2700089I24Rik, Eif3a, Dclre1c, Gm38348, ENSMUSG00000086018, ENSMUSG00000025783, Itih5, ENSMUSG00000082871, Mindy3, Gm38156, Cubn, Stam, Stamos, Gm38273, ENSMUSG00000104106, ENSMUSG00000085193,
Gm13330, Armc3, Gm13347, ENSMUSG00000089576, ENSMUSG00000082516, Gad2, Gm13422, ENSMUSG00000083116, Dph7, Tubb4b, Gm13538, Mymk, Dbhos, F730016J06Rik, Ralgds, Prrt1b, Urm1, Spout1, Sh3glb2, Ptpa, Mir7674, Plpp7, Swi5, Slc25a25, Cfap157,
C230014O12Rik, Gm38389, ENSMUSG00000084908, ENSMUSG00000087635, Gm43128, Stom, Ggta1, ENSMUSG00000106994, Zbtb6, Gm17893, Gpr21, Mir5128, Lhx2, Gm27197, Nr5a1, Gm44146, Gm13511, Lrp1b, ENSMUSG00000088124, Qtman, Zeb2, Zeb2os, ENSMUSG00000098566, ENSMUSG00000100135, Gm13467,
Tnfaip6, Rif1, Cacnb4, Galnt13, ENSMUSG00000087040, Nr4a2, Gpd2, ENSMUSG00000054181, Acvr1, Upp2, Gm13574, ENSMUSG00000087181, Gm13571, Rbms1, Slc4a10, Ifih1, Kcnh7, Galnt3, Gm28638, ENSMUSG00000086908, B3galt1, Gm37159, Nostrin, Gm13613, Bbs5,
Ssb, Dcaf17, Mettl8, Metap1d, ENSMUSG00000084794, Gm13746, ENSMUSG00000088302, Cdca7, Sp3os, Gm11084, Ola1, Chn1os1, Chn1, Atf2, Atp5mc3, Hoxd11, Hnrnpa3, Gm24574, Osbpl6, 4930440I19Rik, Cerkl, Ppp1r1c, Pde1a, Zfp804a, Gm13684
